Organism: Homo sapiens
Source: Alliance of Genome Resources disease annotations
Evidence codes: IAGP association of genotype and phenotype

Associated genes (1):
- ESRRB (estrogen related receptor beta): implicated, IAGP

Disease: autosomal recessive nonsyndromic deafness 35
An autosomal recessive nonsyndromic deafness that is characterized severe to profound hearing loss and has material basis in mutation in the ESRRB gene on chromosome 14q24.
Identifier: DOID:0110493
Synonyms: autosomal recessive deafness 35; AUTOSOMAL RECESSIVE NONSYNDROMIC HEARING LOSS 35; DFNB35; ESRRB-RELATED CONDITION; ESRRB-RELATED DISORDERS
Parent terms: is a autosomal recessive nonsyndromic deafness
